Gene set: BL5634 (AKAP12)
Species: Homo sapiens
Database: Harmonizome dataset NURSA Protein Complexes
Set type: protein complex
Association: protein-protein complex associations by identification of protein in complex recovered using IP-MS
Measurement: protein complex by immuno-precipitation followed by mass spectrometry

Genes (183):
PCBP1, MYOC, NVL, EEF1A2, RPL31, CLTC, DDX39A, SRP14, RPS4Y1, ANXA2, AIMP2, NUCLEOLIN, RFX7, LPCAT2, EEF1G, ARHGEF28, CTNNAL1, HNRNPM, DDX17, EPRS1, TUBGCP5, DCD, URB1, BAG2, SYNE1,
AKAP12, HSPB1, ANP32D, TXN, TUBB6, IARS1, TUBA1C, MZT2B, RBBP4, LARS1, RPL22, ADAR, BACC1, ARFIP2, RPS18, IWS1, HSPA1B, HSPA2, MAGEB18, CCAR2, RPS8, KLHL9, RPLP0, RUVBL2, HSPA5,
HSPA8, PPP1R9B, RFC3, HSPA6, TUBA4A, NEDD1, TUBG2, RBBP7, HNRNPR, EIF4A2, SPTBN1, BAG6, CUL5, TUBB7P, PRKAR2B, FHL3, EEF1E1, FOXK1, RPL10A, YWHAB, RBM26, TYW2, POLDIP3, CDCA5, AKAP8L,
CAPRIN1, LMNA, OPA1, NACC1, PRRC2A, PAWR, PRKDC, CUL4A, PRPF19, ARHGEF18, WRNIP1, YWHAZ, PCBP3, TUBB4B, UBAP2L, PRKACA, HNRNPUL1, SMC1A, DSP, PLEC, TUBA3E, RPL26, TUBB2A, S100A10, PCBP2,
ELOB, YWHAG, TOP2A, DARS1, AKAP13, PRKAR2A, G3BP2, KARS1, ARAP2, UBA52, CNOT1, PPFIBP1, EEF1A1, MAP7, BAG3, RPS14, WDR91, KIF14, TUBGCP4, EEF1D, RPS3A, PRDX1, EXOSC6, RPLP2, CDC42BPA,
TLR8, PRKACB, SMARCE1, HSPA4, TP53BP1, SPDL1, SMARCA5, KLHL26, QARS, USP28, CLIP1, HSP90AA1, C4B, NUMA1, FLNA, CIMAP2, FAF1, RPS19, DDB1, SGTB, CCT8, RARS1, YWHAQ, TUBB3, YTHDF3,
ENO1, DELE1, DNAJA1, OBI1, HNRNPU, NUDCD3, VIM, RPL11, TEX55, AIMP1, HSP90AB1, CCT2, RUVBL1, TUBG1, CUL2, HSPA4L, RPS13, PRRC2C, TUBGCP2, TUBGCP6, TUBGCP3, CENPC, TARDBP, ACTG2, TUBB,
MKI67, YWHAE, NOS1AP, PPP1R13L, ACTG1, DDX3Y, DIDO1, MARS1
